Disease: Spinocerebellar Ataxia 50
Species: Homo sapiens
Database: Rat Genome Database disease ontology annotations
Description: An autosomal dominant neurologic disorder characterized by cerebellar ataxia, oculomotor apraxia and other eye movement abnormalities, and cerebellar atrophy on brain imaging. Caused by heterozygous mutation in the NPTX1 gene on chromosome 17q25.
Identifier: DOID:9002396
Synonyms: SCA50
Parent terms: is a autosomal dominant cerebellar ataxia
Evidence codes: IAGP association of genotype and phenotype

Genes annotated directly (2):
- NPTX1 (neuronal pentraxin 1): IAGP from ClinVar; IAGP from OMIM; IAGP from ClinVar PMID:25741868
- SPG21 (SPG21 abhydrolase domain containing, maspardin): IAGP from ClinVar PMID:25741868
